Compound: GSK1331258
Species: Homo sapiens
Database: Probes & Drugs

Targets (4):
- DRD2 (dopamine receptor D2): cellular pActivity 5.3
- DRD3 (dopamine receptor D3): cellular pActivity 5.3
- DRD4 (dopamine receptor D4): cellular pActivity 6.2
- GRM2 (glutamate metabotropic receptor 2): allosteric modulator; biochemical pActivity 7.1; cellular pActivity 6.4
